Organism: Homo sapiens
Source: miEAA, miRWalk GO mature

microRNAs (12):
hsa-miR-335-5p hsa-miR-99b-3p hsa-miR-21-5p hsa-miR-92a-3p hsa-miR-124-3p hsa-miR-22-3p hsa-miR-10a-5p hsa-miR-296-3p hsa-miR-148b-3p hsa-miR-26b-5p hsa-miR-375-3p hsa-miR-197-3p

microRNA set: GO0060122 inner ear receptor stereocilium organization
